Organism: Mus musculus (genes given as human orthologs)
Source: Harmonizome dataset ENCODE Histone Modification Site Profiles (part 2 of 2)
Set type: histone modification site profile
Association: gene-histone modification site profile associations by modification of histone near gene in cell line
Measurement: histone DNA-binding by ChIP-seq

Genes, continued:
CNBD2, ARID1B, CALU, SPATA1, BRWD1, GADD45A, SPTA1, SMYD4, TTC33, COX20, SENP8, NEK7, CSTF1, RBBP8NL, COG4, ABCC4, BCAP31, GCNT3, AUH, TRMT2B, FKBP8, YKT6, GAMT, TIA1, ACTN1,
RNF122, PCM1, TMEM17, STOX2, PFAS, TFG, MASTL, NSD1, WTIP, SLC25A19, SLC33A2, UTY, PSMA6, TDP2, KPNA2, HMGXB3, GNGT2, SON, WBP1, ZNF212, DNAJC9, IL10, MAP3K12, SH2D4B, TEK,
CD164, SNORA17A, GNB1, DDIAS, ZNF558, FLVCR1, POLE, LHB, MRPL47, SPINT1, TAOK2, PTBP3, SLIRP, GLI1, KLF3, ZC3H6, DCPH1, NISCH, PPP1R12A, TMC8, CCT6B, CCDC77, DDAH2, ZNF563, PNRC1,
H2BC26, ETFA, PLK4, SLC40A1, SLAIN2, MEN1, EHBP1, MYADM, SLC6A7, UBAP1, SMARCAL1, MEGF8, ARL14EP, RNF26, TWF1, GLB1L2, CGGBP1, TK1, CFAP418, INTS12, TARS2, UBL5, ARHGAP11A, ARHGAP19, KAT14,
FAM53C, NFE2L2, TRAF7, GTF3C5, ZC3H14, JTB, IZUMO4, ALYREF, RPL5, EIF3D, BCAM, UBE4A, LDB1, UBE2D3, H4C14, CHCHD2, SNX9, CDKN1A, ARHGAP8, INTS2, CCNL1, NUCKS1, SNORA47, ZNF282, PPCDC,
TENT2, GTF2IRD2, PROSER1, HBP1, PTPN2, GINS1, FAM193B, USP43, SRSF5, RACK1, PTPN1, PCBD2, CACYBP, ALDOA, AMT, ARHGEF2, CKAP2, ANKRD28, JMJD8, PSENEN, TMCO6, RNF32, ZFYVE26, VIPAS39, SMARCD2,
ADAM19, HSF1, SOCS1, EPCAM, SRGAP3, JUN, RPS6KA1, PRSS42P, UBR3, NCOR1, MGAT1, NHEJ1, UBE3A, PPP1R16A, DTX3, ZFP3, RPAIN, SIX5, TOPORS, LPIN1, PGS1, SYTL1, DTWD2, PDE7A, G3BP1,
TMEM38A, TAX1BP1, RCBTB1, CREB1, KAT2A, ALAD, DEDD, EPHX3, NSA2, CCDC47, SHARPIN, PHF21A, RPAP1, DCAF4, PCNT, PSMA7, SF3B3, RNU12, PCMTD1, LCMT2, MTF2, WASL, TPD52L2, GPAT4, PHB1,
ZFAND3, EFCAB12, PCCB, IP6K1, ARRDC3, TSC1, USP11, RMND5A, PTPN3, ABCE1, CERS2, SNHG6, MDK, PARVB, CDR2L, PRR12, RBM14, BCL7B, ZBTB38, PSRC1, CIRBP, L3HYPDH, ACTB, ARL6IP6, ALDH18A1,
WSB2, IFT46, FBXL12, MSTO1, MIR17HG, MAGEB16, THAP7, ATPSCKMT, PDGFC, RAP2C, PPM1B, DHFR, CSTF3, TRIP13, CSNK1A1, PCYT1A, DLG5, RPS27A, THADA, RALA, POMK, TEDC2, EPHA7, LMNB1, SMG1,
DEF6, MYL6B, SDR9C7, NARF, NEK2, TACC3, CTSB, CDKAL1, NGDN, TOR4A, WDR43, PLP2, GCM1, DHPS, PDF, RAB4A, NECTIN2, H3C7, PUS3, NDUFB6, TRPC2, PPP4R3B, ZNF397, FMR1, NIPBL,
TFDP2, RASSF9, POLE2, NEIL2, LAMTOR3, REC8, PLIN2, RB1CC1, EEF1B2, PRAMEF8, SLC35E1, CEP162, CNOT2, GHDC, COX6B2, SYNCRIP, CDC42, PDZD4, SERTAD3, CTCF, ZBTB1, ANKRD17, HDHD2, MAPK4, CCNT2,
CIAO2A, DNAJC22, PTH1R, MESD, EEFSEC, MBTD1, ARPC2, FADS2, ZBED6, AP1S1, VCL, SETMAR, MGME1, SNORA3A, GGNBP1, POMGNT1, ZNF208, AURKB, SEPTIN2, BNIP3, MMS19, SNORD2, MIR92A1, SLC2A7, RCBTB2,
METTL17, FAM114A2, MAP4K3, HACD2, IFITM2, CENPS, PIGB, UBR5, BTF3, CSNK2A1, PTRHD1, HMG20A, MBOAT7, DUSP11, NPAT, ERI1, CLHC1, CCAR1, ECHDC2, HERPUD1, ARHGEF9, SNORD103C, IL17B, DUS4L, DDX27,
ATP6V1G2, TTPA, CHD1, SPP1, ITGB7, CDK13, PYURF, CFAP45, IGFLR1, ANKMY2, CAMK2N1, SPG11, DSN1, ZNF616, AVL9, YLPM1, GLS2, CFLAR, PDIK1L, SART1, ZNF438, TERT, CSNK1G3, CHKA, CANX,
MBD5, MLX, SLC16A6, MACO1, GET4, TMSB10, H3C8, EWSR1, MYEF2, KIF20A, SSX2IP, ACLY, MIB2, LPAR4, RPL28, MTHFR, CCN2, ARHGAP39, MDM2, MTFP1, PSIP1, H2AC11, IER5L, LIMA1, PRELID3B,
TEAD3, HMCES, UQCRH, CAMTA1, SURF6, RCC1, WASHC3, LYPLA1, PANK1, IFITM5, ATF1, FGR, YPEL1, ZDHHC17, BSDC1, WWOX, RNF145, SCARNA2, RNF135, FUS, GJB5, ATXN1L, DCAF5, RHOU, GSTM1,
ARHGAP35, GPN2, LMBR1, NFKBID, TSLIG1, H1-5, MNMIP1, C1QBP, SAPCD2, MAP3K10, GDI2, CRLF2, OXCT1, MTHFD1L, THYN1, VANGL1, SPPL3, SMYD5, F8A1, ZFHX2, NCBP3, PALM2AKAP2, ZNF235, TRAPPC13, ATOSB,
CPNE1, SAT2, H4C4, PLOD2, YJU2, SEC61G, PALM3, MIR205, SIGIRR, GABARAP, EXOSC8, UBXN6, EXOSC4, ABHD11, TCF4, CIT, ARMC10, DCAF12, MIR17, TOP1, BRPF1, VPS36, FKBP4, MBD3, PHACTR4,
SAE1, NOCT, SLC6A8, SAMD10, NDUFS7, RPL4, ENY2, CBFA2T2, DALRD3, AK4, TRIM41, NAT10, PIGA, METTL6, FXR2, APOBEC3B, TERC, ETFRF1, RIN2, PLTP, BLTP2, TMPPE, ZNF263, FAH, CDKN1B,
FAM228B, MAN2A1, MAB21L3, CEBPG, MOB3A, LYRM7, GALNT9, CROCC, AKAP11, DSE, CCDC97, RAPGEF1, GEMIN7, CHORDC1, METTL27, TBX3, CELF1, CISH, ANO8, FASTKD1, SNORA78, POLR3E, GLB1, IRF3, FOXO4,
KDM7A, SLC52A2, HES6, MARCKSL1, DDX42, SLC35D1, INO80D, ALG2, AASDHPPT, PFKL, NSMAF, ATP1B1, CPEB3, MPIG6B, MAGT1, FRRS1, BUD31, UBR7, PPP1R14B, TM2D2, EIF2S2, METTL2A, GLT8D1, LCA5, PRAG1,
NDOR1, KIF18A, PIK3R4, GART, DDHD1, YPEL2, C11orf68, SNORA44, CASP3, PHC1, GTF3A, CDCA5, TMEM116, RANBP2, AGK, TOMM5, A4GALT, RNF224, CHRAC1, KDM6B, MEI4, SLC25A23, DBR1, JOSD1, C9orf40,
ATP6V1E1, LAMTOR4, DPH6, ZMYM6, CDC27, ITM2B, COXFA4, SLC7A5, HACL2, XRCC4, ADK, CCDC171, SLC37A1, FEM1B, ZNF346, SLC31A2, AFG2A, HOOK2, BEND3, MARS1, ALDH16A1, USP5, VPS45, ROMO1, SCAPER,
TICRR, SULF2, BRME1, ITPKA, NME4, TBC1D15, MVK, RBL2, LRRC49, CLNS1A, SETD3, IGSF8, PELO, MIF4GD, CLCN6, AVPI1, PIAS2, COX4I1, DRG1, CHD2, COPRS, CASQ1, ZZZ3, SKP1, ELOC,
TRIM23, GTF3C6, C5orf22, R3HDML, MEX3A, STAM, DCAF11, BTBD9, RPL36AL, DGCR8, ODAD4, TCTA, URGCP, PUM1, PSAP, SMIM19, PCCA, PELI1, SENP1, NTF4, TFRC, ZNF473, XBP1, CDK15, SWI5,
METTL26, PTP4A2, CITED4, MON1B, GLO1, UBE2G1, PWWP2A, IKZF2, DDX55, PPP2CA, TRIM46, RPL10, RBM4, USP32, CD80, KNTC1, PABIR2, RMI1, LIPT1, FADS1, EMP3, NKIRAS1, FKBP10, GGA2, SLC20A1,
AP3M1, TNFSF12, RTN4IP1, SINHCAF, YAP1, RPS17, RPS5, FAM91A1, MIR25, MRPL24, PHF7, STX5, RANGRF, CLDN7, COX7C, PCNX3, ADCK5, SETX, RAD17, FIP1L1, ALG14, MIR497, SMIM15, UBE2G2, PRR13,
HMGB2, DENND10, FLOT2, SBDS, SLC19A3, ISY1, OTUD1, CFL1, PLPP3, FEN1, PSME3, DSG2, PLEKHM1, CCNJL, NDUFB4, RAB8A, RELCH, B3GALNT2, SRA1, VPS13B, MED18, EIF4G1, HSD17B11, RDH14, TAF7,
YWHAQ, MRTFB, MDN1, FIG4, NEURL1, SCRN3, RPL39, H6PD, EIF3L, C19orf25, SERPINI1, SPRY2, GNAI3, C1GALT1, SLC38A2, TRAPPC6B, TXN, TMEM144, DYRK1A, ZC3H10, CDK5RAP2, ZNF605, ALG3, SLC35E4, H2AZ2,
SAMD1, SENP6, ANKLE2, GJA1, RAP1GDS1, H4C12, SPCS1, SF3A1, STMN2, ME2, MCUR1, MAPKAPK5, MAGI1, SCAF1, BSCL2, POU2F1, SPHK2, SPOP, RBFA, SLC7A9, TSTD2, NUTF2, GCNT2, TSKS, TMEM131,
MPHOSPH8, USE1, POLR2H, ANKRD49, RPL18A, TPCN2, LEKR1, ATM, UBOX5, VRK2, PAK4, PPP1CB, BOLA3, CCNB1, H4C1, TADA2A, FUBP3, SNORD96A, MRPS35, STX16, HSPB1, SLC27A3, SNORD15A, PBRM1, ZNF143,
ZNF414, CAPZB, RPL37A, H2AC12, AP4S1, PHF8, ZSCAN29, HMGA1, DCAKD, EML2, PIAS4, BOLA2, NAMPT, CDH1, PTP4A3, ATP5F1B, SLC25A18, UBQLN4, ODC1, EPAS1, PGAM1, IGLL1, HIC2, DAG1, KLHL26,
GID8, CDC23, VPS37C, DCTN6, ZNF704, POLR2E, VKORC1L1, ECI1, KLHDC10, LARS1, CLPX, HEMK2, VHL, NFYA, PLXDC2, MGRN1, SRSF4, RNASE4, ZC3H3, TCP1, GLTP, ATF7IP, CAPN5, SNORA61, TRIP10,
ZCCHC9, TAF5L, CBX3, ATP5MG, SMIM7, ZNF319, TEDC1, USP4, RANBP3, CUL3, TCEANC2, STOML1, NAGK, MYNN, HAPSTR1, NSUN5, FBXL9P, POLR1D, LAMC1, MLLT10, LENG9, PAK2, WDR62, ZDHHC24, BAZ1B,
MRPL43, SLC7A7, RIPPLY1, NAA25, CDCA2, GOLM1, SFT2D2, NDEL1, INTS14, PLA1A, TEAD1, UBQLN2, HSP90AA1, MORC3, MTG2, PHF19, CNBP, BIRC3, TBC1D2, SMCR8, SAMD4B, TMEM231, RANBP9, SH3RF1, ZNF91,
RAD21, RHNO1, SNORA15, BRD2, CDC20, DDAH1, RNF4, XRN2, NFATC3, PRPF3, CUL4B, SEC11A, BNIP1, C1orf159, DNAI4, UBC, IGF2BP1, S100PBP, STX3, DOLPP1, ATPAF1, TGOLN2, WFS1, NBN, SQLE,
NQO2, TIMP1, PTDSS1, HDAC1, RBM6, KMT5A, NT5C3A, SLC6A9, MARK2, CEP76, NOXO1, LPAR6, NPRL3, SPIN4, MIIP, MIR22, RNF11, CLIC4, UPK2, METTL4, MYC, PAICS, CLN5, ICAM4, ATP6V1F,
RPSA, GRK6, KIF20B, HMG20B, CRELD1, CHFR, WDR53, HNRNPDL, DPF2, ARHGAP17, TMEM248, CENPL, FBXO30, STXBP4, SLC20A2, ZMYND12, FAM53A, C18orf32, DKC1, CLTC, KIAA2013, EDC4, GDF9, RPS21, SGPL1,
C17orf58, CWF19L1, NANOS3, EDC3, ACOT8, ANAPC5, PPM1J, CDCA3, TMED5, MIR23A, LAMTOR2, METTL22, SARS1, CERS4, MAP3K14, TRIM27, IDH3G, TMEM238, SOCS2, NDUFA7, MB21D2, RPAP2, RHEB, ERGIC1, TMEM35B,
GCN1, FTSJ1, LARP1, ROM1, CCDC120, GRHL3, CSNK2B, MCL1, PSPC1, TMEM87A, SLC39A7, RIMOC1, MVD, POLR1A, UBLCP1, MIR18B, PANK3, MEA1, RCN3, ATP2A2, PPP6R1, CTSL, ADGRL1, NCOA2, PGLS,
TAFAZZIN, MAPK7, UQCR10, WRN, FLII, POP7, TMEM208, H2AX, MAVS, EZR, FABP3, RHOD, H2AC7, AASDH, GTPBP6, SGTA, KIAA1328, PLAUR, PKLR, YME1L1, H3C6, ROCK2, PRKCE, WSB1, ZFP36L2,
GNPNAT1, PFDN1, TUBB2B, SAP30L, CTR9, GPBP1, ACTR3, PATL1, SRRT, PYCARD, GPR19, XPO1, NAA10, SCRN1, RNF169, HYOU1, MYL12B, CHD9, PHF23, CACTIN, ZNF367, PPP2R5A, FHOD1, TYW1, SNORA65,
PMPCB, GRK5, ARL15, TBPL1, LDLR, RABL3, RASGRP2, CHMP2A, DDX39A, SMURF1, GON7, JMJD6, CNOT12, NOTCH1, MIS12, IQGAP1, GPR75, BBX, ZMAT3, PAOX, SAMM50, ACTN4, UQCC1, PTGES3, LUC7L,
MB, EFTUD2, GUK1, CPSF6, TFB1M, FOXH1, LEPROTL1, BMP4, C15orf40, ZFP42, PSPH, ITPKC, MRPL58, MRPS2, CCDC18, UNC13A, NOP58, SULF1, SSRP1, COX5A, UBE2C, TDP1, ZDHHC5, FDXACB1, MICAL1,
AVEN, SMAD4, CSNK1G1, RPS11, TAF6L, ANKRD40, GSK3B, RNU11, BTAF1, EXO1, TTC17, G2E3, GDI1, PAN2, SHMT1, NUDT6, RAPH1, PLSCR3, SH3BGRL3, DOCK9, COQ10A, PARL, ZNF710, UBE3B, GTPBP3,
SNORA74A, CHTOP, ARHGEF12, RBPMS2, GIT2, SQSTM1, APEX1, PEAK1, FBXO36, PRDX6, PCSK2, RNF146, UBAP2, MIR190A, AZIN1, NOP10, ITGA6, PRC1, SNORD104, ZBTB37, EIF2D, RAB3GAP2, SNAPC3, ITPRIP, POGLUT3,
SNORD34, QKI, RUNDC3A, FNBP1L, PTPRK, CRIPTO, CCDC66, OLFML3, YJU2B, ASCC2, RMP64, PPM1M, UBA52, LRPAP1, TIMM17B, ASAP3, LAPTM4A, CLASP1, MSH4, KBTBD2, COPS5, INCA1, CPT1A, CLIC1, TMEM220,
ZSWIM3, ARHGAP32, NKAPD1, TIAL1, KCTD10, PHLDA2, SNORD17, DDX21, ZMYM1, KCNQ1OT1, GNA11, PSMC6, GALNT1, CENPA, TEAD2, TBP, RNASEH2B, SF1, CDC14B, RFXANK, MYCBP, BLTP1, MYO19, MC5R, FBXW11,
ECH1, WDR6, ASPA, ZNF408, MCM6, H3C2, QPRT, HMGCL, ZSCAN21, TCF3, EIF4ENIF1, TEX9, KDM4A, SFR1, DNAJA1, FNDC10, VDAC1, HIKESHI, SNORA41, SLC16A13, CHMP4C, SMARCAD1, ZFP91, TMEM42, C5orf34,
TSIX, TMEM106C, CCDC125, NUP50, TLE4, HOMER3, ZFP1, COIL, CITED2, GIGYF2, RMND5B, ECE2, MRM2, RSBN1, ITGA3, INPPL1, IBA57, MLF2, HSD17B10, AFDN, CETN3, RAD54B, CLDN4, ZNF669, PCBP2,
NSMCE4A, ANKRD54, VPS37A, JADE1, SOX4, EIF4G2, SAC3D1, ARFGEF2, NTN1, NEXMIF, CCND1, ETFB, CCSER2, ARID2, AGFG1, TUT7, ZNF7, INSYN2B, NXT2, FBXL3, IFITM1, CYP20A1, AGO2, GATAD2B, NR2C2,
ANKRD24, CSRP2, ST3GAL3, H1-3, ADGRG5, ENC1, GOLGA2, MYBL1, NAA15, PRDM9, TAX1BP3, DNMT3L, METTL3, MYO10, RBBP5, DTYMK, G6PD, HMOX1, CRTC2, RPRD2, DAZAP2, EAF2, CCDC88C, ANKHD1, OPA3,
POLA2, HNRNPH1, POLR2A, UQCRQ, DPPA2, WDR44, RNASEK, XK, ZNF324, PGAP2, CDT1, TREX1, IL15, ALG5, KREMEN1, PDLIM1, HMGB1, FAF2, RPE, POGLUT1, UCMA, PTTG1IP, TIMMDC1, ZFR, EPB41L4A,
WWP1, SUCO, NUP160, RASSF7, TEX22, FANCI, PRUNE1, EXOC4, TRIP4, USB1, RAB7A, CDNF, SGF29, BMPR2, CYP4F3, FSAF1, TAS1R1, TMED10, COA4, ABCB8, MED14, ANO9, FXN, FECH, BTD,
MFAP3, JPT2, CLK2, KANSL1L, H2AC25, BIRC5, COTL1, PTMA, RPL35, SERPING1, GPRC5A, FICD, SP4, BEND5, EPM2AIP1, PDCD7, HAP1, NCALD, DIAPH1, SNORD100, FDFT1, CDCA7, TUBB4B, TM9SF4, CLEC2D,
KDM5A, SREBF1, MTBP, TMEM258, SRRM1, NAA38, VPS26C, DDX19A, CCDC6, SLC39A1, LSM12, LYSMD3, NUB1, RAD51C, MRPL16, HP1BP3, SMAD7, ATP2B1, HUS1, SPRED2, GARIN5A, ASS1, KDM5C, PHRF1, ZCCHC10,
MTFR2, SLC25A51, SYNGR1, TAF8, ABCD1, PSMB7, BZW2, EAPP, SHCBP1L, LGALS3BP, DHRS4, SCPEP1, TINAGL1, RABIF, ARHGEF17, GATAD2A, NF2, SPR, RRAGC, HNRNPD, USP29, THAP12, ARK2N, CAPZA1, PPP6R3,
ZFPL1, SHLD2, RCHY1, NEIL1, HAT1, TMSB4X, POLM, AKR1B10, ORC1, EYA3, PRPF38A, OGDHL, OSGEP, AP3B1, PPP6R2, H2AC13, NOTCH4, SOS1, ARMH1, ARHGEF1, FAM120A, COBL, MPHOSPH6, RBM4B, PARP3,
MIR22HG, FAABTP, CEP63, CFDP1, TMEM53, TRAPPC2, SLC26A9, RPN1, RUNDC1, CTNNB1, TMEM179B, TCEA3, CCDC25, RNF182, GPATCH1, ADAM5, PPM1K, GSPT1, USF2, CDC42BPB, PYM1, BCL9, ARL6, ST13, EIF1AX,
ACBD5, SSB, RIMKLB, AP5S1, CENPC, ANKRD52, GPX4, AKAP8, ATP13A1, HNRNPL, PPIL3, PLOD3, SCAMP3, PAPOLA, H4C11, SMG6, WASHC1, NCOA3, DUSP16, BNIPL, ZNF780B, CRCP, ASH2L, MPDU1, PHPT1,
ART1, ALDH6A1, STARD3NL, APOC4, NAA20, FBXO4, MTTP, ARMC6, MFSD11, MTMR4, PRR15L, CHN1, TMEM79, INO80C, HRAS, GANC, PIM1, SLC43A2, HNRNPK, ZFAND5, PRKCG, POC1A, PCK2, COL9A2, SEPHS2,
FAM13B, COX7B, MYCN, LTB4R2, NPM3, FBXO22, ERP29, ANKLE1, ODAD3, PTBP1, ETV1, CMAS, BRPF3, CDC40, PDGFA, MLST8, HINT1, TRIM54, CBX6, CCNT1, GPR21, CHAF1A, CC2D1B, SLC39A13, IDH3B,
PIGN, PPM1G, PNKP, RDH13, DHX29, MPHOSPH9, RRP15, SNX14, ZNF148, USP53, POGZ, ANKRD10, PARS2, MTNAP1, PARD6A, RNF10, CAMK1D, PPP1R9B, CAPG, RPL36, SEC16A, WIPF2, FZD7, EPS15L1, CDIN1,
TGFBRAP1, NOL12, H3C3, RNF181, PNRC2, FYRD1, ROGDI, TMEM129, ATG4D, ZNF592, TRIM56, ALPK3, YIPF4, WWP2, SFRP1, PIGP, PPP1R14A, BCAR3, CYSRT1, CCDC167, KMT5C, MTHFD1, PRICKLE3, PRRC2A, DHX9,
VARS1, CBR3, ZBTB3, PIGW, JKAMP, MAT2B, CHIC2, DEPTOR, RCC1L, PBXIP1, KNL1, MTIF2, MTERF3, DYNLL1, PRPF4, SPTAN1, LGMN, MSRB1, TIMM10, CYB561A3, PSMB1, ZRANB2, TBCB, MAP2K6, TMEM164,
PPP2R3C, RUMY1, MED25, MORF4L2, ALDOC, ELK1, SLC5A11, GUCD1, MAPKAPK3, PRAM1, CARNMT1, OTUD7B, SNORA75, TMEM33, ANKRD13C, CNIH1, ARL5B, RSF1, CARM1, RTN4, SNORA62, BCL2L11, PPIG, TPM4, LZIC,
EXOSC6, CCHCR1, CBX1, SMARCB1, SLC68A1, PSMD7, MGAT3, EPHB6, SNHG12, TINF2, ANXA7, TBX6, DDX25, CCDC62, TMEFF1, PLXNB1, HSP90B1, DPYSL3, IARS2, ZNF664, SPIRE2, NCBP1, CTNNA1, ARHGAP27, IGF2BP3,
TNFAIP1, EPC1, PIP4P1, METTL21A, BIRC6, SLC26A5, MPST, MCM5, ZRANB3, DTNB, PICALM, POP5, RNF20, RPF1, STRN3, KIF13A, UBA2, MYRF, SSBP1, EIF4A1, SDE2, THAP6, GAS2L1, ENO3, RPL18,
CCNG2, SMS, PRDM4, RENBP, FBXL13, RAB13, MRPS28, CBARP, NYAP1, AGO3, APPBP2, ASPM, ERBIN, NCF2, SLC1A5, NR0B1, ITGB1, BCL6B, BCCIP, DHX37, CDK16, SNORD45C, SLC25A53, CREBRF, HNRNPH2,
SGO1, RNGTT, CD63, IRF9, STRIP1, DENND6A, H2AC21, CYP2S1, ZNF839, PGRMC1, ZCCHC2, CBX7, IPMK, ATP6V1A, TMEM229A, TOR1B, PSMA5, ACD, CTNND1, IWS1, SMAD6, FZD5, FAM120AOS, SNORD99, CCT6A,
PTPA, MARK4, VBP1, TCN2, RER1, CCM2, RPF2, CCNL2, HMGN2, ZBTB12, ZNF865, FBXO45, CNOT4, WDR37, MYO9B, RINL, TIMM21, WAC, BZW1, POLE4, PATJ, HAUS2, SLC12A7, NCAPH, DERL2,
PXMP2, AGPAT1, CDC34, CDC42EP4, TMEM45A, SNORD65, SH3BP5L, PIKFYVE, MAP4K1, EP400, SMG7, KDM2B, ORAI1, USP6NL, MTMR12, MRPL57, SNX24, DMTF1, FSBP, STAT2, ITGB1BP2, STT3B, BACH1, ZNF672, GOSR2,
PRMT7, GALE, GIN1, FANCL, SKA1, NUP153, SMPD4, CUTA, ING5, TMED1, CPSF2, PRMT3, TAGLN3, LARP4B, PHYH, ASNS, AFMID, C11orf71, MIR302B, FRAT2, FAM222B, MICB, PNISR, CEP192, TM9SF3,
SUMO2, SMARCA4, ESRP2, PRMT1, TMCO4, ITPK1, HNRNPUL1, EBAG9, FUT9, CTF1, SMAD5, ARPP19, ARIH2, NDUFV2, HSPE1, CCT3, LANCL2, IQGAP3, FOXM1, NRBP1, TST, ITPA, RTF1, ZNF628, OGG1,
GAS1, PIH1D1, ILRUN, LRRC58, RPS20, FBXL5, RC3H2, ZNF426, UNC13D, F2, UBA6, GTF2F1, ID2, RAF1, RBPMS, SNORA17B, NECAP1, ZBTB11, CBLB, OLIG1, LRSAM1, DOCK1, AKAP10, LIG1, UBE2K,
PRADC1, BIRC2, SSMEM1, KRAS, H2AC14, MIEF1, PHAF1, FBXO9, NUF2, KCMF1, GABPB2, TIMM8A, PES1, NUDT5, KAT6B, SNRNP27, SCRIB, HMBS, RNF41, WASF2, CDC123, METRN, VMA12, IDI1, THBS3,
PPM1N, MIR181C, VAT1, HTATSF1, CEP120, UBAC2, C2orf76, TOB1, CCL25, VWA8, DHX35, UBAP1L, BOLA1, CSTF2, CCDC17, EIF4H, NUPR1, RAB5B, HAGH, SRC, CDO1, ANKRD12, ZFAND2B, MRFAP1, SSBP3,
RBFOX2, TCF15, RPS26, EIF3A, ZNF518B, H2BC9, C8orf58, HNRNPA0, GPA33, ITFG2, RAB5IF, FEM1C, WDR82, ARL13B, PPP2R2B, PLK1, CDC26, PFKM, C1GALT1C1, ZNF184, NUP107, MELK, HSPA13, ADPGK, MARCHF2,
H2BC3, FBXW9, RHBDD1, RFC4, CZIB, STX4, MSH3, COX14, MAP4K4, RANBP17, POLK, ZNF322, ARFGAP2, METTL18, SERTAD2, PM20D1, SELENOP, PPP2CB, ACAA1, ATOX1, SPECC1L, CR1L, PRR14L, RTN3, METTL8,
NEDD4L, ZNF689, ZNF827, ZSCAN10, H3C10, MPND, TP53BP2, ZFC3H1, FAAP20, MED22, USP49, SLC12A6, CCT2, MGST3, RRM2B, ADIPOR2, EAF1, KIF4A, ETV6, XKR8, SBF2, ERCC6L, GYPA, TNPO2, PRKAA1,
ARHGDIA, CYB561D1, KIF24, GABBR1, NHLRC2, ZBTB22, EGLN1, ZMYM4, DUSP6, NIBAN1, PPP4R1, MANEA, CUL1, TUBGCP4, UBB, UPF1, LGR4, ZNF726, SLC49A4, RNF185, TOMM70, SNRNP35, USP46, AEN, PPHLN1,
STAT3, DNAJC14, SMURF2, ARPC4, SMAGP, MIR2861, COPS7A, LTAP1, EDF1, RBM17, PRPSAP1, HMGN5, PRRG2, TXNDC12, KRT17, MAP4K2, UTP3, FEM1A, AP1S2, CDV3, HSPA1B, RPL35A, RAB9A, GDPGP1, SETD1B,
NPC1, DNAI7, FAM169A, ATP6V1D, ACTMAP, LAGE3, UBE3C, ECI2, CLPTM1, SKP2, REEP5, MAPK1IP1L, PLA2G6, PTGES3L, PRDM15, MSANTD3, RALY, ARAP2, SLF2, CREB3, GPD1L, SEM1, SLC61A1, NME2, IMPACT,
ESRP1, ORAI3, DCLRE1B, CENPV, IL6ST, ART5, WWTR1, F13B, DCTN4, PRKAG1, SH3RF2, TFCP2L1, LRRC75A, SKIDA1, HAUS8, SLC35A4, WDR83, LY6E, GLYCTK, DSTN, PLET1, SYDE2, BCLAF3, CHUK, TOMM22,
TMEM167B, AZI2, COP1, SARNP, FHL3, TRAF3IP2, C14orf119, MRPS30, VASP, DUSP19, DBF4, RPL30, SNORA64, SNORA7A, PDZD11, PHYHIPL, TUT4, FUT8, NGRN, UPF3A, GTF3C2, PATZ1, SMIM20, KEAP1, ADSS2,
UBA1, INTS6, STK24, RPS16, PIGV, STK40, SNRNP48, CATSPERD, MS4A10, RPL24, PEX16, ABCF3, TAB2, QARS, RPS3, PMEPA1, RAB10, COQ7, NKRF, CCN1, PDCL, ARHGAP21, SH3GLB1, SHOC2, MBTPS2,
RFC1, SERBP1, IFITM3, F2RL1, ATP5MC1, POLH, MPC1, DHX15, PRR11, TRAPPC1, ATL1, MIPOL1, PSAT1, SNORD73A, SPIN1, UBE2I, ZNF24, WAPL, ANLN, RASSF3, IGF1R, CDC5L, NFE2L1, LUZP1, SLC25A25,
PPARD, ATG13, FANCC, ZMYM3, CPEB2, ALG10B, MED28, PTPRG, APTX, PMF1, DPYSL2, ASPH, ECT2, PRPF8, CD2AP, PRPF40A, TENT4B, USP21, PPM1D, HNRNPUL2, THCYTX, TBCK, HIRA, MRPL38, NTAQ1,
RILPL1, ELP6, TCP11, PTP4A1, KHNYN, EDA2R, MKKS, NDUFA11, ORMDL3, GAS2L3, DENND4B, FAM25C, ZNF292, USP10, PHACTR1, LRRC34, USPL1, TNRC6A, KCND1, MOAP1, FAM168B, USP28, AARSD1, ACTR1B, TMEM198B,
SF3B6, FKBP5, BCL7C, SLC35B1, MIR5100, CLTB, HCFC1, SRSF2, APC, GAPDH, SCN2B, HYAL1, TOR1AIP1, MOBP, TSPAN9, HNRNPA3, TRIM31, UBXN2A, TM7SF2, RBMX, ZNF205, RIGI, BNIP2, SCAND1, TMED7,
HPRT1, UBAP2L, STK4, BCDIN3D, TMEM97, RNF170, XIAP, POLDIP2, SMG5, YBX1, PRPF40B, ZSWIM1, MAPDA, HSPD1, ATP5MF, OGDH, CWF19L2, LAMA5, NUCB1, ZFP62, MORF4L1, TLK2, LRCH1, CNIH4, MAML1,
SNAI3, LIN37, RELA, RPL17, ODF2, BCL7A, E2F2, ORC2, IZUMO2, AKR1A1, FARSB, INTS3, ABHD14B, SRSF11, HDGFL2, MTF1, TRIB1, MAPK9, UTP6, SLC2A3, MSANTD2, TTC19, SLC2A8, SRR, SORD,
ORC6, ZNF471, NUDT8, MYL6, KANK1, HSPA4, SNX12, MTCH1, MPLKIP, STMN1, RFESD, CAPN10, ANO3, TREML2, ITFG1, FBXO6, OGN, TTK, ADO, WDR1, U2AF2, DNAJB14, NRDC, SNORA24, DDX6,
XRCC1, PUM2, SNORD35B, TRMT44, ORMDL1, CPT1B, TCEAL9, KLF8, TKT, NUP85, TCF7L1, RAD23B, FAM131A, FNDC3B, GSS, PARD6B, PPFIA1, CSRNP1, CTTNBP2NL, KIF2A, TSSC4, AIRE, LNX2, CCND3, NMD3,
SUPT3H, SIRT1, GDF3, RPL22L1, XPNPEP3, ID1, TLCD1, FAM193A, UPF3B, PUF60, MTRF1, KIF5B, IL17D, DPPA4, UBE2Q1, PJA2, TOM1, TGS1, TULP3, RNF144A, ZNF609, CATSPER2, TEN1, TCF19, C3orf38,
NEK8, PARN, B3GNT2, CDKL2, GCLM, NUDCD3, BLMH, PTCH1, RALGDS, GRB2, PTCD1, POT1, H2BC11, ZBTB14, PRELID1, RPS13, SIAE, PLA2G5, ATL3, RAP1A, PPCS, BLOC1S3, LSM2, ACP6, RPS2,
PDIA3, PSD4, MIDEAS, RP2, PEX19, BCO2, CC2D1A, HDAC6, TRIM6, VARS2, CILK1, HES3, MTMR11, YIPF6, MARCKS, PIP4K2B, GPKOW, RPS14, ATG4B, C19orf81, CYB5R3, FARS2, KLF11, ZYG11A, KLHL42,
HEXB, CERS5, PPP1R12C, PLAC8, CPT1C, STAG1, RAP2B, NUPR2, OARD1, OCIAD1, CHAC2, ENAH, SUPV3L1, MSC, PLPP5, HSPA5, WDR11, MSH2, FBRSL1, LOC81691, SLC35A5, SNORD47, MIR3960, RAB1A, RHOT1,
ZNF653, GPS1, GJB3, EFNA1, DRC9, POP1, DPAGT1, PJVK, VPS35, RHBDF1, CYP51A1, MYO5A, SLC35A1, MICOS13, WDR45, ZBTB25, TSSK6, GTPBP4, TMEM106A, ZNF317, LMLN, ABL1, NUDCD2, NOP53, RNF138,
FBXO47, ATP11B, CARF, BLCAP, MORC2, SLC4A7, GNPDA1, CXorf38, HNRNPM, URM1, SCNM1, LRRC28, HAX1, PSMC3IP, ZSWIM4, FUBP1, AP1G2, RYBP, SREBF2, PSMD2, MUC1, ZNF583, SRSF3, RBBP7, RPL34,
TRA2A, DPP8, CKS2, NDUFS6, RPL12, MSL1, ARHGEF25, ANKRD55, ZIC3, TRAFD1, PPP2R5E, HMGXB4, CXADR, TMEM95, CNOT6L, ARHGEF16, PIP4K2C, FPGS, RBBP4, RPS6, RPL29, YTHDC1, OMA1, LIG3, PPP1CC,
ST7L, GNL1, ANKRD13A, UBA3, PIDD1, TBCEL, ZNF598, ERCC5, PGAP3, ZNF566, PHIP, PHKG2, CCDC9, CCNF, VAMP8, SNORA16A, ADH5, YY1, SNRPD3, TPD52, RAD51, SLC9A5, NLRC3, CTXN1, ANP32E,
MCM7, SLC8A2, ATP6V0C, MIR335, MME, ARRDC2, SLC39A10, CHP1, EIF2S1, KPNA1, RRAS2, ADAMTSL1, MRI1, NNT, PVT1, RPL10A, C12orf60, PLEKHH1, PIP5K1A, BLVRA, BRWD3, RAD51B, SCAMP4, H2AC15, RIOK2,
TRMT112, SALL1, EGLN2, DHRS7, NR2C2AP, TUSC3, SKIL, CAPRIN2, BRD3, CSDE1, NQO1, LMAN2, NFAT5, ZSWIM7, NR1H2, REV1, MIR330, CDK12, SCAI, CABYR, ITPR3, COMMD7, SPN, PROS1, PLEKHF1,
CALM2, YWHAE, ZBTB41, MIR367, CPSF7, SNAPIN, SEC23B, SFPQ, NHP2, PMEL, AP2A1, SNX10, RCN1, PRPF6, PEG3, FAM76B, BAZ1A, DPH7, PPP1R8, VPS39, COPS8, ZNF416, GNAQ, ZNF526, MAZ,
C11orf58, RILPL2, PNP, DRAM2, EPRS1, RPS15A, PPP2R5C, SERINC4, TRIM28, RNF6, HMMR, GLUL, PI4KB, FIRRM, MACF1, EMC8, ASXL1, BAP1, DOK2, PPAT, GPBP1L1, RNF139, GFM2, ARHGAP28, RAD1,
ZMYND8, USP1, LNX1, RBL1, SLC25A5, BRCA1, ZFP41, EMC4, TULP2, TTC39B, CD2BP2, KXD1, DOCK5, MSMO1, ZNHIT1, B3GNT3, HABP4, INIP, MBD4, PALD1, LIMS1, PHYHD1, POLN, PLXNB2, B4GALT1,
TAF15, ANAPC10, SUPT16H, RGL2, NUDT4, SUGCT, KDM6A, ATAD1, SDF2, RPP14, POLR2M, PPP1R35, KCNH8, SNHG7, ZNF761, ARL2, RPS6KA3, CFAP300, CCDC14, HMBOX1, C6orf136, LEFTY1, USF3, LRP1, LIMK2,
E2F3, OGA, ROBO4, SASH1, RIF1, FGD2, RPS4X, ATP10D, NUBP1, TP53INP1, FDXR, ZBTB2, SPPL2A, BTG2, ARFRP1, IKBIP, KIT, ZNF281, TBC1D10C, AP2M1, TADA3, FBXL19, TAF1, PIF1, ZFP57,
NPEPPS, PALS1, WBP4, CISD2, H4C8, EXOC7, EPHB4, EIF3K, ADAM17, TASOR, NUP88, RB1, AIMP1, RPS15, CCT5, PRCP, CFAP68, GPAT3, MAF1, WDR12, CBLL1, FRMD6, PIRT, THUMPD2, MAP7,
BET1L, AMPD2, AP3M2, GZF1, TTC32, KCTD3, ETNK1, HOMER1, GOLPH3L, WDSUB1, LAMTOR1, CDK1, CHPT1, MGAT2, COL18A1, IER2, SSR2, SLC16A1, IRAK3, ZNF32, TM7SF3, NACA, INTS9, ING1, PDS5A,
ZWINT, RABGAP1, SNORD22, RALGPS2, COX7A2, BTF3L4, PGP, GABPA, PAIP1, BAZ2B, MTA2, RPL21, RCC2, PTCD3, MOB3B, NDUFS2, HSPA9, KMT2C, WFIKKN1, SOX11, PSMD3, GGPS1, LMF2, CPSF4L, AMZ2,
ZNF280D, GPANK1, PPP1R21, CLEC12A, BCKDK, PRORP, SLC44A3, TRA2B, KMT5B, DPY19L1, SLC12A2, SIAH1, DYNC1H1, ZNF250, LBR, ELF4, SCD, UGCG, RHBDD3, THOC7, TMEM216, DAP3, MBD6, LSM4, ZNF207,
ANXA11, FGD4, TXNL4A, CCDC157, BOP1, FZD10, KLHL34, AARS1, ASTE1, CUL5, CD38, PDK4

Gene set: H3K27ac_ES-Bruce4_mm9_1
